Organism: Dictyostelium discoideum
Source: Gene Ontology annotations
Aspect: molecular function
Evidence codes: IBA biological aspect of ancestor; IEA electronic annotation; ISS sequence or structural similarity

Genes annotated directly (5):
- gghB (gamma-glutamyl hydrolase): enables, IEA; ISS
- apeh (N-acylpeptide hydrolase): enables, IEA
- gghA (gamma-glutamyl hydrolase): enables, IEA; ISS
- DDB_G0267742 (hypothetical protein): enables, IEA
- DDB_G0295781 (hypothetical protein): enables, IBA

Further genes annotated to more specific terms (1):
DDB_G0279357

GO term: omega peptidase activity
Catalysis of the cleavage of non-standard peptide bonds releasing substituted amino acids such as pyroglutamate or cleave isopeptide bonds, such as many deubiquitinating enzymes.
Identifier: GO:0008242
Parent terms: is a peptidase activity
Child terms with annotated genes: beta-aspartyl-peptidase activity (1); gamma-glutamyl-peptidase activity (2)
